formation of plant organ boundary
Arabidopsis thaliana, Gene Ontology annotations

The regionalization process that specifies plant organ primordium boundaries resulting in a restriction of organogenesis to a limited spatial domain and keeping the organ separate from surrounding tissues.

Identifier: GO:0090691
Parent terms: is a formation of anatomical boundary
Child terms with annotated genes: organ boundary specification between lateral organs and the meristem (9); cotyledon boundary formation (2); shoot organ boundary specification (1)
Aspect: biological process
Evidence codes: IGI genetic interaction; IMP mutant phenotype

Genes annotated directly (5):
- CUC1 (NAC (No Apical Meristem) domain transcriptional regulator superfamily protein): acts upstream of or within, IGI with CUC2 PMID:9212461
- ABCB19 (ATP binding cassette subfamily B19): acts upstream of or within, IMP PMID:23560110
- SUP (C2H2 and C2HC zinc fingers superfamily protein): acts upstream of or within, IMP PMID:20980362
- BRM (transcription regulatory protein SNF2): acts upstream of or within, IMP PMID:9611175
- CUC2 (NAC (No Apical Meristem) domain transcriptional regulator superfamily protein): acts upstream of or within, IGI with CUC1 PMID:9212461

Further genes annotated to more specific terms (11):
AT2G31090, ATH1, CUC3, JLO, LOB, LSH3, MYB105, MYB117, SYD, WOX2, WOX8
